Organism: Homo sapiens
Source: Harmonizome dataset Reactome Pathways 2024
Set type: pathway
Association: protein-pathway associations from curated pathways
Measurement: association by literature curation

Genes (7):
TGFBR1, SMAD2, TGFB1, ZFYVE9, SMAD4, TGFBR2, SMAD3

Gene list: Loss of Function of SMAD2/3 in Cancer
Link: https://reactome.org/PathwayBrowser/#/R-HSA-3304349
